# Tegaserod maleate

Organism: Homo sapiens
Source: DSigDB
Evidence: ChEMBL activity

Targets (1):
- UBE2N (ubiquitin conjugating enzyme E2 N): IC50 8199.0 nM; IC50 12501.0 nM
